Organism: Homo sapiens
Source: Probes & Drugs

Targets (8):
- NPC1 (NPC intracellular cholesterol transporter 1): biochemical pActivity 5.45
- MAPT (microtubule associated protein tau): biochemical pActivity 4.6
- RAB9A (RAB9A, member RAS oncogene family): biochemical pActivity 5.2
- POS-1: biochemical pActivity 4.19
- KMT2A (lysine methyltransferase 2A): biochemical pActivity 4.75
- RORC (RAR related orphan receptor C): biochemical pActivity 5.35
- MEN1 (menin 1): biochemical pActivity 4.75
- AVPR1A (arginine vasopressin receptor 1A): cellular pActivity 5.32

Compound: CL-380727
